# KEGG_TERPENOID_BACKBONE_BIOSYNTHESIS

Organism: Homo sapiens
Source: MSigDB 2026.2.Hs, KEGG legacy pathways

Terpenoid backbone biosynthesis

Members (15):
ACAT1, ACAT2, DHDDS, FDPS, GGPS1, HMGCR, HMGCS1, HMGCS2, IDI1, IDI2, MVD, MVK, PDSS1, PDSS2, PMVK

Exact source: hsa00900
